# Abnormal Soleus Morphology MP:0003081

Organism: Mus musculus
Source: Enrichr library MGI Mammalian Phenotype Level 4 2024
Set type: genes associated with a phenotype
Resource: http://www.informatics.jax.org/

Genes (16):
- Apobec2 (apolipoprotein B mRNA editing enzyme, catalytic polypeptide 2)
- Capn3 (calpain 3)
- Cmya5 (cardiomyopathy associated 5)
- Col13a1 (collagen, type XIII, alpha 1)
- Des (desmin)
- Flnc (filamin C, gamma)
- Foxj3 (forkhead box J3)
- Gas7 (growth arrest specific 7)
- Itga7 (integrin alpha 7)
- Large1 (LARGE xylosyl- and glucuronyltransferase 1)
- Lmna (lamin A)
- Mb (myoglobin)
- Myof (myoferlin)
- Ryr1 (ryanodine receptor 1, skeletal muscle)
- Ttn (titin)
- Zfp106 (zinc finger protein 106)
